# CTD-2313J17.1

Organism: Homo sapiens
Source: miEAA, NPInter mature

microRNAs (1):
hsa-miR-106a-3p
